Disease: HANAC syndrome
Species: Homo sapiens
Database: Orphanet rare diseases and associated genes
Description: A rare multisystemic disease characterized by small-vessel brain disease, cerebral aneurysm, and extracerebral findings involving the kidney, muscle, and small vessels of the eye.
Identifier: ORPHA:73229
Parent terms: is a COL4A1 or COL4A2-related cerebral small vessel disease with hemorrhagic tendency; is a Collagen-related glomerular basement membrane disease

Associated genes (1):
- COL4A1 (collagen type IV alpha 1 chain): disease-causing germline mutation(s), PMID:18160688 PMID:20301768
